# epithelial to mesenchymal transition

Organism: Danio rerio
Source: Gene Ontology annotations
Aspect: biological process
Evidence codes: IBA biological aspect of ancestor; IDA direct assay; IMP mutant phenotype; ISS sequence or structural similarity

A transition where an epithelial cell loses apical/basolateral polarity, severs intercellular adhesive junctions, degrades basement membrane components and becomes a migratory mesenchymal cell.

Genes annotated directly (7):
- eng (endoglin): involved in, IBA
- loxl2a (lysyl oxidase like 2a): involved in, ISS
- loxl2b (lysyl oxidase like 2b): involved in, ISS
- ptpn21 (protein tyrosine phosphatase non-receptor type 21): acts upstream of or within, IDA PMID:17893246
- slc39a10 (solute carrier family 39 member 10): involved in, IMP PMID:27274087; ISS
- slc39a6 (solute carrier family 39 member 6): acts upstream of or within, IMP PMID:15129296 | involved in, ISS
- stat3 (signal transducer and activator of transcription 3 (acute-phase response factor)): acts upstream of or within, IMP PMID:15129296

Further genes annotated to more specific terms (10):
chd7, klhl12, kbtbd8, wnt8a, tfap2a, cnbpa, pef1, kat6a, zeb2a, tfec

Identifier: GO:0001837
Synonyms: EMT; epithelial-mesenchymal transition; mesenchymal cell differentiation from epithelial cell
Parent terms: is a mesenchymal cell differentiation
Child terms with annotated genes: neural crest formation (10)
